Carnitine palmitoyl transferase 2 deficiency
Homo sapiens, Enrichr library Rare Diseases AutoRIF ARCHS4 Predictions

Set type: genes associated with a disease
Resource: https://amp.pharm.mssm.edu/geneshot/

Genes (200):
A1CF, AADAC, ABCB11, ABCB4, ABCC2, ABCC6, ABCG5, ABCG8, ACOT12, ACOX2, ACSM2A, ACSM2B, ACSM5, ADH1A, ADH1B, ADH1C, ADH4, ADH6, AFM, AGT, AGXT, AGXT2, AKR1C4, ALB, ALDH1L1,
ALDH4A1, AMBP, AMDHD1, ANG, ANGPTL3, AOX1, APCS, APOA5, APOC1, APOC2, APOC3, APOC4-APOC2, APOF, APOH, ARG1, ASGR1, ASGR2, BAAT, BHMT, BHMT2, C2, C3, C3P1, C4A, C4B,
C4BPA, C5, C6, C8A, C8B, C9, CES1, CFB, CFH, CFHR1, CFHR2, CFHR3, CFHR4, CFHR5, CFI, CPB2, CYP2A6, CYP2B6, CYP2C18, CYP2C19, CYP2C8, CYP2C9, CYP2D6, CYP2E1, CYP2J2,
CYP4A11, CYP4A22, CYP4F2, CYP8B1, DMGDH, DPYS, EHHADH, ENTPD5, EPHX1, F11, F12, F13B, F2, F5, F7, F9, FCN2, FGA, FGB, FGG, FGL1, FMO3, FMO5, FTCD, G6PC1,
GBP7, GJB1, GLYAT, GLYATL1, GLYCTK, GNMT, GPT, GYS2, H6PD, HABP2, HAO1, HAO2, HGD, HGFAC, HNF4A, HP, HPD, HPN, HPR, HPX, HRG, HSD17B6, HYAL1, INHBC, ITIH1,
ITIH2, ITIH3, ITIH4, KNG1, LDHD, LPA, MAOB, MASP2, MAT1A, MBL2, MLXIPL, MST1, MST1P2, MTARC2, MTND4P20, NAT2, NR1H4, NR1I2, ORM1, ORM2, OTC, PAH, PC, PCK1, PCK2,
PGLYRP2, PLA2G12B, PLG, PLGLB2, PON1, POR, PROC, PRODH2, RBP4, RBP5, RP11-400G3.5, RP4-608O15.3, RP5-966M1.6, SAA4, SEC16B, SELENOP, SERPINA1, SERPINA11, SERPINA4, SERPINA7, SERPINC1, SERPIND1, SERPINF2, SHMT1, SLC10A1,
SLC22A1, SLC22A10, SLC22A7, SLC25A47, SLC27A2, SLC28A1, SLC2A2, SLC38A3, SLC39A14, SLCO1B1, SULT2A1, TAT, TDO2, TF, TFR2, TMPRSS6, UGT1A1, UGT1A4, UGT1A9, UGT2B10, UGT2B15, UGT2B4, UGT2B7, UROC1, VTN
